Organism: Homo sapiens
Source: Rat Genome Database Pathway Ontology annotations
Evidence codes: EXP inferred from experiment

Genes annotated directly: EXP from SMPDB (30):
- AKR1C3 (aldo-keto reductase family 1 member C3)
- ALOX12 (arachidonate 12-lipoxygenase, 12S type)
- ALOX12B (arachidonate 12-lipoxygenase, 12R type)
- ALOX15 (arachidonate 15-lipoxygenase)
- ALOX15B (arachidonate 15-lipoxygenase type B)
- ALOX5 (arachidonate 5-lipoxygenase)
- CBR1 (carbonyl reductase 1)
- CYP2B6 (cytochrome P450 family 2 subfamily B member 6)
- CYP2C8 (cytochrome P450 family 2 subfamily C member 8)
- CYP2E1 (cytochrome P450 family 2 subfamily E member 1)
- CYP2J2 (cytochrome P450 family 2 subfamily J member 2)
- CYP2U1 (cytochrome P450 family 2 subfamily U member 1)
- CYP4A11 (cytochrome P450 family 4 subfamily A member 11)
- CYP4F2 (cytochrome P450 family 4 subfamily F member 2)
- CYP4F3 (cytochrome P450 family 4 subfamily F member 3)
- CYP4F8 (cytochrome P450 family 4 subfamily F member 8)
- EPHX2 (epoxide hydrolase 2)
- GGT1 (gamma-glutamyltransferase 1)
- GPX1 (glutathione peroxidase 1)
- LTA4H (leukotriene A4 hydrolase)
- LTC4S (leukotriene C4 synthase)
- PLA2G2A (phospholipase A2 group IIA)
- PLA2G4B (phospholipase A2 group IVB)
- PRXL2B (peroxiredoxin like 2B)
- PTGDS (prostaglandin D2 synthase)
- PTGES (prostaglandin E synthase)
- PTGIS (prostaglandin I2 synthase)
- PTGS1 (prostaglandin-endoperoxide synthase 1)
- PTGS2 (prostaglandin-endoperoxide synthase 2)
- TBXAS1 (thromboxane A synthase 1)

Pathway: indometacin pharmacodynamics pathway
The pathway of indometacin-target interaction and of the biochemical or physiological responses to drug. Indometcin is an inhibitor of cyclooxygenase enzymes used in the treatment of pain and inflammation and to reduce fever. Genetic variations can cause differences in the response of the organism to the drug.
Identifier: PW:0002305
Parent terms: is a indometacin drug pathway
